Gene list: MERTK human kinase ARCHS4 coexpression
Species: Homo sapiens
Database: Enrichr library ARCHS4 Kinases Coexp
Set type: genes whose expression correlates most with the named gene across public RNA-seq samples
Resource: http://amp.pharm.mssm.edu/archs4

Genes (299):
TOM1, JDP2, SIGLEC7, ADAP2, TFEC, NECTIN2, RENBP, SLC8B1, SIRPA, SLCO2B1, DAB2, PILRA, NINJ1, CD14, STAB1, MMP14, C1QB, GBGT1, SPHK1, SH3TC1, SLC16A3, OLR1, SDS, NCKAP1L, LYVE1,
GPR84, IFNGR2, RGL1, C3, CARD9, FTL, LAMP1, LRP1, LACTB, RAB5C, PDGFB, FUCA1, FKBP15, CD84, CCR1, MAFB, IFNGR1, ZMYND15, PHETA1, TMIGD3, FAM20C, TYROBP, CTSH, HMOX1, PDE4A,
PPM1M, MAN2B1, SELENOP, NAGA, NCEH1, ZNF438, KCTD12, TMEM127, CXCL3, RNASE6, NPC2, MARCO, KIAA0930, KCNK13, C3AR1, PIK3R5, LGMN, BMP2K, NEK6, CPVL, CAPG, EPB41L3, GPX1, C5AR1, SLC49A3,
SRC, GPR68, KCNN4, TRPM2, BHLHE41, MMP9, PALD1, AP2A2, ADAMDEC1, TPP1, NFKBIE, SFMBT2, FCGRT, OSCAR, ATRN, GLUD1, CEBPA, PLD2, SPP1, C1QA, CD163, SMLR1, PLD3, CD163L1, FHOD1,
HM13, DOCK4, TPCN1, MS4A4A, P2RY11, KCNQ1, AHRR, TNFRSF11A, LILRB5, PFKFB3, SQOR, ITPR2, CD68, FCGR1A, CLEC5A, FOLR2, ZNF710, ABR, HK3, ANKH, P2RY6, SRGAP2, CAPZB, ARHGEF10L, CYP1B1,
PLAUR, LILRB1, NPL, TMEM86A, CTSD, MFSD1, VMO1, WDR81, ACP5, TCIRG1, ABHD12, FLVCR2, SNX8, TRIM47, LILRB4, RNF130, SLC15A3, TNS3, CXCL5, IRF5, EMILIN2, GASK1B, USF2, FPR3, LACC1,
PLA2G7, RHBDF2, GPNMB, CTSB, TPRA1, CTSL, TLR4, LHFPL2, CHST11, SLAMF8, SLC36A1, CD86, LGALS9, AIF1, NR1H3, CD4, CCR5, PID1, APOE, RASAL1, ATP6V1B2, SEMA6B, OLFML2B, EEPD1, IL13RA1,
GPR137B, GPR34, APLP2, GAA, CXCL16, RAB31, CSF1R, PLXDC2, CYFIP1, MYO9B, TLR2, FTH1, CST3, DAGLA, CCL7, ACP2, LAIR1, VASH1, CEBPB, HNMT, TTYH3, COL23A1, ZNF385A, HEXA, TSPAN4,
MSR1, CD180, PXDC1, MS4A7, GCLC, TDP2, PSAP, ARHGAP31, PDXK, C2, MYO7A, CTSZ, SLC39A8, SLC11A1, FCGR2B, CH507-9B2.1, DMXL2, PLEKHO2, ABCD1, TGFBI, ABI3, GRN, SIGLEC1, METRNL, VAC14,
COLGALT1, GLMP, KIFC3, PRSS36, DAPK1, SLC43A2, GRINA, TNFSF13, LAPTM5, FCER1G, SDC2, CALHM2, TMEM51, UBTD1, RAB20, IFI30, SIGLEC9, TWF2, AGT, DNASE2, CREG1, NUCB1, GAS7, CACNA2D4, TYMP,
A2M, HEXB, GNS, PLTP, PLEKHM2, FCGR1CP, TREM2, THBD, TDRD6, ARHGAP10, TNFSF12-TNFSF13, EPB41L2, RNASE1, CYBB, ITGB5, ITGB2, GLUL, RAPGEF1, CAMK1, SPI1, MSC, CMKLR1, M6PR, TBXAS1, ASAH1,
RAB7B, ADORA3, C1QC, CCL2, GM2A, PLXND1, CLCN7, FERMT3, ENG, RAB3IL1, GRB2, CTSA, SLC23A2, SLC37A2, SLC7A7, CYP27A1, PI4K2A, MMP19, MGAT1, AP1B1, GRAMD4, OS9, GNA12, LY96
